Organism: Homo sapiens
Source: miEAA, miRPathDB GO Biological process mature

microRNAs (1):
- hsa-miR-33b-5p

microRNA set: T-helper 1 cell differentiation
